Relations of Homo sapiens LMTK2 in MSigDB transcription factor motif sets, through Pathway Commons

LMTK2 has its expression controlled by ATF4; CREB1; E4F1; EGR2; FOXM1; GATA1; HSF1; JUN; MAFG; ONECUT1; PITX2; SREBF1; TCF3; TP53; ZEB1.